# BRD3

Organism: Homo sapiens
Source: miEAA, NPInter mature

microRNAs (25):
hsa-miR-141-3p hsa-miR-145-3p hsa-miR-30a-3p hsa-miR-30b-3p hsa-miR-30c-1-3p hsa-miR-30d-3p hsa-miR-30e-3p hsa-miR-3119 hsa-miR-3140-3p hsa-miR-3182 hsa-miR-489-3p hsa-miR-495-3p hsa-miR-499a-3p hsa-miR-508-3p hsa-miR-514a-3p hsa-miR-514b-3p hsa-miR-515-3p hsa-miR-5195-3p hsa-miR-519e-3p hsa-miR-520g-3p hsa-miR-520h hsa-miR-548u hsa-miR-553 hsa-miR-570-3p hsa-miR-887-3p
